mitochondrial inner-outer membrane contact site
Mus musculus, Gene Ontology annotations

Sites of close apposition of the inner and outer mitochondrial membrane.

Identifier: GO:0044289
Parent terms: is a organelle membrane contact site; part of mitochondrial membrane
Aspect: cellular component
Evidence codes: ISO sequence orthology

Genes annotated directly (1):
- Ckmt1 (creatine kinase, mitochondrial 1, ubiquitous): located in, ISO
